# rRNA transcription (GO:0009303)

Organism: Mus musculus
Source: miEAA, GO Annotations indirect mature

microRNAs (30):
mmu-miR-669g mmu-miR-129-5p mmu-miR-363-5p mmu-miR-1199-5p mmu-miR-3085-3p mmu-miR-1960 mmu-miR-339-5p mmu-miR-362-5p mmu-miR-298-5p mmu-miR-5135 mmu-miR-876-5p mmu-miR-10b-5p mmu-miR-450b-5p mmu-miR-5101 mmu-miR-706 mmu-miR-3064-5p mmu-miR-709 mmu-miR-33-5p mmu-miR-129-1-3p mmu-miR-694 mmu-miR-129-2-3p mmu-miR-431-5p mmu-miR-615-5p mmu-miR-181a-5p mmu-miR-669e-5p
mmu-miR-10a-5p mmu-miR-138-5p mmu-miR-546 mmu-miR-1896 mmu-miR-682
